Organism: Homo sapiens
Source: Enrichr library DepMap WG CRISPR Screens Broad CellLines 2019
Set type: genes whose CRISPR knockout reduces the fitness of a cancer cell line
Resource: https://depmap.org/

Genes (390):
AAAS, ABCB10, ABCG1, ACACA, ACD, ACSL3, ACTG1, ADAP1, ADCY3, AFDN, AIF1, AIP, AKR7A3, AMBRA1, ANKRD11, ANKS6, AP3B1, APC, ARHGAP23, ARHGAP29, ARHGEF5, ARHGEF7, ARID1B, ARID2, ARL5C,
ARPC2, ARSB, ARV1, ASF1B, ASPM, ATP13A1, ATP5F1A, ATP5MG, ATP5PB, ATP5PO, BCAS3, BLTP2, BRD2, BRD8, BRIP1, C16orf86, C19orf25, C19orf38, C19orf67, C3orf38, C8orf33, CAMLG, CAND1, CARD10, CARM1,
CARS2, CATSPER3, CBLN1, CCDC125, CCDC144A, CCDC144NL, CCDC85B, CCNC, CCR7, CD2BP2, CDC25B, CDH1, CDRT15P3, CENPP, CEPT1, CERS2, CERT1, CES4A, CMIP, CNTNAP1, COL17A1, COX6A1, CRB3, CRK, CSDE1,
CST2, CST3, CTBP2, CTC1, CTNNA1, CTU1, CWC25, CYFIP1, CYP4F11, DDA1, DDRGK1, DDX19B, DERL1, DERL2, DMKN, DNAJA1, DNMT1, DPM1, DPM3, DPPA3, DPPA5, DTX2, DYNC1LI2, EAPP, EED,
EFR3A, EGLN2, EHBP1L1, EIF4E2, EIPR1, ELF3, ELOVL1, EMC6, EPC1, ERBB2, ERBB3, ERCC4, ERP44, ESCO2, ESPN, EXT1, EXT2, FAAP20, FAM120A2P, FAM89B, FBXW11, FCGR1BP, FDX2, FIBP, FKBP10,
FKBP6, FLII, FOSL1, FOSL2, FOXL2, FOXM1, FRG1, FRG2C, FSCN2, GATAD2A, GFPT1, GIGYF1, GIGYF2, GJD4, GLRX3, GOLGA6L10, GOLGA6L6, GPAT2, GPHRA, GPRIN2, GRHL2, GSDMB, H1-4, H2AC14, H2AC18,
H2AC7, H2BC10, H2BC15, H2BC18, H2BC3, HAP1, HERC2, HNRNPCL1, HS6ST1, HTT, IBA57, ICMT, IMPA2, IRF2BP2, IRF6, IRS2, IST1, ITGAV, ITGB1, JUN, KCNA10, KCNJ12, KCTD10, KIFC1, KLF16,
KLF5, KLF7, KMT2D, KPNA6, KRAS, KRT17, KRT25, KRT28, KRT31, KRT6A, KRTAP10-9, KRTAP19-3, KRTAP5-2, LASP1, LIMS1, LIN54, LPAR2, LRRC32, LRRC3C, LSM10, LTB4R2, LTBP3, LYZL4, MAP2K7, MAP3K11,
MAP4K2, MCRS1, MEN1, METTL23, MEX3A, MGAT1, MIEN1, MOK, MORC2, MRM2, MRPL51, MT2A, MTERF4, MYLK2, MYO18A, MZF1, NAGLU, NAIP, NAPRT, NBPF15, NBPF6, NCOA4, NCOA5, NCOR1, NDUFB3,
NDUFS8, NFIC, NIPBL, NSD1, NSMCE4A, NUP58, NXT1, OGDH, OGFOD1, OGFR, OPA1, OR13F1, OR2A1, OR4D9, OST4, OTX1, P3H4, PACS1, PAGR1, PARD3, PARD6B, PAXIP1, PBRM1, PCGF2, PCIF1,
PCNX3, PDCD6IP, PDCL, PDS5A, PEG10, PHKG1, PIGH, PIGL, PIGO, PIGP, PIGS, PIK3CA, PIK3R2, PKN2, PLAGL2, PLCB3, PLGLB2, PNMT, POLQ, PPIAL4A, PPP4R3A, PRAMEF12, PRAMEF5, PRKCI, PRKCZ,
PSAT1, PSG6, PSG8, PTAR1, PXN, RAB10, RAB11FIP4, RAB1B, RANBP3, RASA4, RBM33, RBM4, RBX1, RELA, RFFL, RFWD3, RGPD2, RHOA, RIPK4, RPIA, RPL26L1, SAA2, SACK1C, SAP130, SCAF8,
SCAND1, SCRT1, SCYL1, SET, SGPP1, SHLD1, SIPA1, SIRT7, SIX4, SLBP, SLC25A28, SLC2A1, SLC35B2, SLC38A2, SLC39A10, SLC3A2, SLC7A1, SLMAP, SMARCA5, SMURF2, SOX9, SP3, SPACA3, SPAG5, SPDYE1,
SPEF1, SPTSSA, SREBF1, STAMBP, STARD3, STK3, STN1, STT3B, STXBP3, SUDS3, SUZ12, SYT15, TAF3, TAF6L, TBL1XR1, TCAP, TEAD1, TEAD3, TEAD4, TEFM, TFAP2C, TFG, TGIF1, TM2D1, TM2D2,
TM7SF2, TMEM165, TMEM240, TNPO1, TNS3, TPTE2, TRAF2, TREML2, TRIM49C, TRIT1, TUBA3D, TUBB4B, TULP1, TYMS, UBE2C, UBE4B, UBIAD1, UXS1, VCPIP1, VPS36, VPS4A, VPS4B, VPS52, VPS72, VTA1,
WBP1L, WDR48, WWTR1, XYLT2, YJEFN3, ZBTB7A, ZFP36L1, ZNF133, ZNF254, ZNF506, ZNF593, ZNF658, ZNF675, ZNF91, ZPBP2

Gene list: SNU-216
